Gene set: dermal fibroblast
Species: Homo sapiens
Database: Harmonizome dataset TISSUES Text-mining Tissue Protein Expression Evidence Scores
Description: Dermal fibroblasts are the major cell type in dermis and are commonly accepted as terminally differentiated cells. (BRENDA Tissue and Enzyme Source Ontology, BTO_0004419)
Set type: tissue
Association: protein-tissue associations from automated text-mining of biomedical literature
Measurement: association by text-mining

Genes (415):
MMP1, COL1A2, TGFB1, FN1, COL1A1, FBN1, TIMP1, MMP3, MMP2, COL7A1, IL1A, CCN2, KLF4, ELN, SMAD3, COL3A1, FGF7, FGF2, IL1B, HAS2, MMP14, JUN, SMAD2, DCN, TNF,
SOX2, IVL, SFN, MMP9, HAS1, PDGFB, COL5A2, HAS3, TIMP2, IGF1, MMP13, VCAN, PEPD, FLG, TP53, NANOG, THBS2, AKT1, COL5A1, FBLN5, SMAD7, IL6, CRABP2, HYAL2, HYAL1,
CCL2, ETS1, FBN2, LMNA, MAPK8, KRT10, TGFBR2, ICAM1, ABCC6, FGF1, COL6A3, SPAM1, SMAD4, ESF1, CRTAP, CD44, IL4, KLHL20, GLB1, PTGS2, CXCL8, ZNRD2, CCL11, SPARC, MMP8,
PLOD2, PCNA, SEBOX, IGFBP3, CCL26, ASB10, MC1R, VEGFA, GORAB, TNC, TRIM14, CCL13, TGFB2, SERPINH1, KRT1, HMOX1, RBP2, SOD2, CDKN2A, ITGA2, FMOD, FOS, P3H1, TGFB3, BGN,
ALPL, GBX1, LOX, VCL, MAPK3, PRPF39, PSORS1C1, ALPG, ALPP, MAPK14, FKBP14, SOX9, TGFBR1, CCR3, COL6A2, TRIM16, THBS1, KRT14, IGFBP5, PLOD3, ITGB1, INS, P4HA3, JUNB, ALDH18A1,
VCAM1, ACTB, NLRC5, GDF6, CASP3, KRT9, GJA1, BSG, ANPEP, NF1, ACTG1, EMD, SERPINF1, IGFBP4, CCN4, XYLT1, CAT, BMP1, COL12A1, ACAN, ITGA5, PLAU, BMP2, ITGA6, CCL27,
DES, EDN1, IFNA1, LGALS1, CCL8, ADORA2A, SPR, HNRNPH3, ALMS1, NFKBIA, CCL24, OCRL, IDO1, CSGALNACT2, CDH11, IL13, CXCL1, SP1, MARCHF2, ISLR, ARHGEF1, MMP12, ABCA10, DAPK1, KPNA4,
TNXA, TNXB, SPP1, OSM, BBS12, IFNA2, SRC, FBLN2, DKK1, PLG, HBA1, PPIC, THY1, FNDC1, CXCL10, H2AX, XYLT2, HBA2, KTN1, CCN1, XPC, XPA, BBS10, IGF1R, MEST,
LORICRIN, COL2A1, WNT10B, CCL7, BGLAP, ABCA9, TRIM31, NGF, CSF2, NES, CAV1, EFEMP2, CD34, CDKN1A, PPARG, GCH1, CTSK, PPIB, PTPN21, SRSF1, STAT3, RXFP1, DPP4, CXCL11, HJURP,
ANXA5, HIF1A, IRAK4, SIRT1, FKBP10, CCL17, TYR, IL1RN, ASF1A, NSMCE2, TUBB1, HRAS, EGFR, HSPA4, STAT6, ABCA6, LRPAP1, PHF19, ITGA4, MPIG6B, PTH, PLOD1, MSRB3, WNT5A, VDR,
SERPINE1, MCM7, MTOR, HGF, TBX1, ATM, IFNA6, MMP7, GDF5, KRT5, IFNG, RUNX2, CDK12, NCAPD3, TFG, TRIM2, LRIG1, TSKU, ECM2, COL19A1, PLCL1, MITF, IFNB1, MBTPS1, BMP7,
CDH2, FBLL1, RAC3, MYO5C, SSR1, CCN6, RAC1, CXCL12, CDC23, PKP2, IGFBP1, PTHLH, CCR10, ZNF395, AR, MESP1, CYP2R1, CARD17P, HYAL4, NFIB, CCL5, LMNB1, MYOD1, ALB, HRH1,
TOP1, NFIA, JMJD1C, MED4, LAX1, UBE2D3, ANKRD6, PSMA5, SEC23A, LUM, FOXN1, GNPAT, PDGFRB, GPX1, NID1, TERT, FZD6, ATIC, P4HA1, PTS, LGALS7B, AATF, FYRD1, P4HA2, CD68,
WNT3A, H3-7, CXCR3, BAX, NR1I2, KPNA3, H3-3B, H3-3A, CNN3, PPARD, PSMA3, IL9R, BMP4, SEMA6B, IL31, GPX5, COL15A1, NAT8, ITGA11, TWIST2, SMC5, GPX4, PLIN1, CCN5, SDC2,
ARID3A, MKI67, DPPA4, U2AF1, PCOLCE, BCKDHA, CDH1, ECM1, NGEF, NFIC, IFITM5, NFIX, RPL10, CCN3, POMC, EEF1B2, MET, MCAM, GHR, MMP10, SKIL, CHUK, RASIP1, PDGFA, CCND1,
OSMR, CREB1, CAMP, FURIN, TGFBI, COL6A1, DDR2, CEBPG, HEMGN, SDC4, IL10, PF4, ELK4, MGP, ITGA1, IGFBP2, JAK2, HIRA, TSLP, PDE6C, CREB3L2, CENPA, JAM3, FGFR2, DPPA2,
INPP5B, IRS1, LAMB2, HHAT, MC5R, CHSY3, TLR3, SERPINE2, INSR, RELA, ATF6, YBX1, PCDH8, AXIN2, MYT1L
